Organism: Homo sapiens
Source: ChEA3 tissue library, all tissues
Content: genes co-expressed with the factor in samples of this tissue

Co-expressed genes (300):
RPL7P17, MRE11P1, CHRM4, SLC25A53, CDO1, FOXB1, RP11-130L8.3, MAGEH1, TRIM41, P2RY11, DCAF13P2, TIGD5, SFXN2, ZNF446, GPR179, RPS8P6, HNRNPA1P14, NDUFB10, MMACHC, HEMK1, RP11-446E9.1, COA6, ACP4, TIMM13, MAP3K12,
TMEM126A, MSLNL, LRRC24, WFIKKN1, MLST8, RPSAP24, JMJD8, BRICD5, SSR4P1, DNASE1L2, DBIL5P, ST3GAL2, GGCX, UQCC3, RCE1, TMEM120B, CTB-60B18.10, RNF225, ECI1, CDT1, NDUFC2-KCTD14, FZR1, CTU2, PEX39, SLC33A2,
AAMDC, MRNIP, TIMM8B, POLR3K, RRP7A, VPS53, POLR2F, RECQL4, SNRPA1, SPIRE2, POLR2I, KNCN, PIN4, ZNF785, GADD45GIP1, RAB26, MCCD1, LENEP, ELOB, ANTKMT, RP11-372E1.1, P2RX5-TAX1BP3, CNR2, OR6L2P, CIAO3,
NDUFB4, WDR83, MRPL53, NDUFS6, SLC35E3, ANAPC11, CIMAP1A, AC004980.7, ZNF3, ZNHIT3, COMMD4, SPSB2, RPL36, KAZALD1, UQCC6, COX5B, CCDC24, PACRG, ZNF500, TRAPPC5, FDPSP8, MCRIP2, RABL6, ZNF324, NDUFA11,
TSPAN31, RPS4XP20, RHBDL3, WDR83OS, COX20, PUSL1, NTN3, CHRNA7, TIMM10, MRPL52, C19orf53, E4F1, TAS1R3, SPRYD4, PAM16, UFSP1, DMPK, ZNF428, BOLA2B, CHAF1B, GSTT1, FSCN2, HMGB1P5, RPAIN, SLC27A1,
IFT22, C15orf40, PGAM5, RNASEH2A, NDUFV3, EIF5AL1, SNRPD1, SNRPF, SERF1A, IGHVII-30-43, ERI3, PCLAF, BEST1, ZNF79, RTEL1-TNFRSF6B, TLCD1, XPO4, CTD-2521M24.4, EMG1, MRPS34, RAB11FIP3, POLR2L, SOD1, B3GALT4, PSMG4,
RILPL1, BNIP3P37, TEDC2, PYCR3, PDZD7, OPA3, HSPE1, STRA13, SLC26A8, FAM131A, METRN, FOXD4L4, CA5A, SLFNL1, GAPDHP60, ZDHHC24, SUMO2, PET100, PUS1, POLR1G, SAMD11, MPI, SNX22, DUSP19, RPSAP7,
UQCR11, MPV17L2, KLC3, SCLY, RPP14, EME2, ATP5MC1, PHPT1, HSPD1P7, CTD-2063L20.1, FGF22, NABP2, SLC50A1, MC1R, CARD14, MIF, RP11-345J4.5, ELOC, AS3MT, NAA10, MRPL20, ALKBH4, TIMM50, POMZP3, NDUFS7,
AJM1, SLC27A5, UQCC2, UQCRQ, NDUFB6, DIABLO, TMEM184A, C1orf35, SLC6A16, DCTPP1, NPFFR1, ZNF682, CLPP, COPS9, ATP5IF1, RAD9A, UQCRHL, PDE4C, BEX3, ZBTB8A, USHBP1, DNAAF8, PDCD5, TMEM266, BCAS4,
GTF2H2, RPL5P17, PEX26, PAQR4, SNRPG, HYPK, HAGHL, TOMM5, ZNF814, GATC, ZNF276, TXNDC17, ANAPC15, SURF6, DTYMK, NHP2, CTD-2521M24.13, METTL21A, ABC7-42404400C24.1, ANKDD1A, NME1, HINT1, SNRPC, PRSS53, PROSER3,
RP11-726G1.1, DALRD3, APRT, RP11-2I17.1, C4orf36, PGP, HAUS8, MORN3, NDUFAB1, MTRES1, MSH4, GEMIN6, COX7A2, ZNF70, REX1BD, DHX40P1, ZNF688, UQCR10, ZFP14, YIF1B, AP4S1, RP11-560B16.5, PDF, CTB-159G17.4, DBP,
AP003068.18, TSLIG3C, CBFA2T2, RPS15, MRPL14, FDPSP1, MPLKIP, NUMBL, UTP11, RAD51D, COG8, TRMT112, EFCAB11, PTCHD1, COA7, B3GNT4, RP11-195B21.3, TMA7, RP11-79P5.10, NQO2, TMC5, CMC2, SUMO2P20, GINS2, SPC25

Transcription factor: ZNF771 (zinc finger protein 771)
